# thoracic neuroblast NB5-6

Organism: Drosophila melanogaster
Source: Alliance of Genome Resources curated wild-type expression

Neuroblast NB5-6 found in a thoracic segment. It generates 10 to 14 interneurons and 3 to 5 glial cells. It exits the cell cycle at stage 15 and dies via apoptosis at stage 16.

Genes expressed here (13):
- Antp (Antennapedia): (embryonic stage 12, immunohistochemistry) PMID:20485487; (embryonic stage 16, immunohistochemistry) PMID:20485487; 5 more
- cas (castor): (embryonic stage 17, immunohistochemistry) PMID:20485487; (embryonic stage 15, immunohistochemistry) PMID:20485487; 2 more
- dpn (deadpan): (embryonic stage 12, immunohistochemistry) PMID:23633512; (embryonic stage 9, immunohistochemistry) PMID:23633512; 2 more
- exd (extradenticle): (embryonic stage 17, immunohistochemistry) PMID:20485487; (dorsal closure stage, immunohistochemistry) PMID:20485487; 6 more
- grh (grainy head): (embryonic stage 14, immunohistochemistry) PMID:20485487; (embryonic stage 17, immunohistochemistry) PMID:20485487; 2 more
- hb (hunchback): (embryonic stage 8, immunohistochemistry) PMID:20485487; (embryonic stage 10, immunohistochemistry) PMID:20485487; 1 more
- hth (homothorax): (embryonic stage 17, in situ reporter) PMID:20485487; (embryonic stage 16, in situ reporter) PMID:20485487; 6 more
- klu (klumpfuss): (embryonic stage 13, immunohistochemistry) PMID:23633512; (late extended germ band stage, immunohistochemistry) PMID:23633512; 6 more
- kn (knot): (embryonic stage 14, immunohistochemistry) PMID:20485487; (embryonic stage 15, immunohistochemistry) PMID:20485487; 2 more
- Kr (Kruppel): (embryonic stage 11, immunohistochemistry) PMID:20485487; (embryonic stage 9, immunohistochemistry) PMID:20485487; 3 more
- lbe (ladybird early): (embryonic stage 11, in situ reporter) PMID:20485487; (embryonic stage 17, in situ reporter) PMID:20485487; 9 more
- nub (nubbin): (embryonic stage 8, immunohistochemistry) PMID:20485487; (embryonic stage 9, immunohistochemistry) PMID:20485487; 3 more
- svp (seven up): (embryonic stage 10, immunohistochemistry) PMID:22071101; (embryonic stage 11, immunohistochemistry) PMID:22071101; 4 more

Identifier: FBbt:00001378
Synonyms: NB 5-6T; NB5-6T; neuroblast NB5-6 of thoracic segment; neuroblast NB5-6 of thorax; T1-T3 neuroblast NB5-6; thoracic neuroblast NB5-6
Parent terms: is a neuroblast NB5-6; is a thoracic neuroblast
